Cell type: LLC_266, allen brain
Species: Homo sapiens
Database: Human Reference Atlas ASCT+B tables
Located in: gray matter of forebrain
Organ: allen brain
References: Siletti, Kimberly et al. 2022. "Transcriptomic diversity of cell types across the adult human brain." bioRxiv. https://doi.org/10.1101/2022.10.12.511898; https://doi.org/10.1101/2022.10.12.511898

Gene markers (3):
- UNC5B (unc-5 netrin receptor B)
- GRIN2C (glutamate ionotropic receptor NMDA type subunit 2C)
- C1QL1 (complement C1q like 1)
